positive regulation of chemokine (C-C motif) ligand 1 production
Homo sapiens, Gene Ontology annotations

Any process that activates or increases the frequency, rate, or extent of production of chemokine (C-C motif) ligand 1.

Identifier: GO:0071654
Synonyms: positive regulation of CCL1 production; positive regulation of T cell activation 3 production; positive regulation of TCA-3 production
Parent terms: is a positive regulation of chemokine production; is a regulation of chemokine (C-C motif) ligand 1 production
Regulates: positively regulates chemokine (C-C motif) ligand 1 production
Aspect: biological process
Evidence codes: IMP mutant phenotype

Genes annotated directly (1):
- TSLP (thymic stromal lymphopoietin): involved in, IMP PMID:17242164
